PMC10264400-41698 2023 407 MOESM1 ESM.pdf-16-PRKCD PRKCD
Homo sapiens, Enrichr library Rummagene kinases

Study: PMC10264400
Set type: gene sets mined from supplementary tables of open-access papers
Resource: https://rummagene.com/

Genes (12):
BDNF CDC14B CDC14C CHEK1 DEDD ESR2 HDAC4 KIF22 PPP4C SET SETSIP TCEAL1
